# negative regulation of skeletal muscle satellite cell proliferation

Organism: Gallus gallus
Source: Gene Ontology annotations
Aspect: biological process
Evidence codes: IEA electronic annotation; ISS sequence or structural similarity

Any process that stops, prevents or reduces the frequency, rate or extent of satellite cell proliferation.

Genes annotated directly (4):
- EPHB1 (EPH receptor B1): involved in, IEA
- GPC1 (glypican 1): involved in, ISS
- MSTN (myostatin): involved in, ISS
- SDC4 (syndecan 4): involved in, ISS

Identifier: GO:1902723
Synonyms: down regulation of satellite cell proliferation; down-regulation of satellite cell proliferation; downregulation of satellite cell proliferation
Parent terms: is a regulation of skeletal muscle satellite cell proliferation; is a negative regulation of skeletal muscle cell proliferation
Regulates: negatively regulates skeletal muscle satellite cell proliferation
